# high-affinity phosphate:sodium symporter activity

Organism: Mus musculus
Source: Gene Ontology annotations
Aspect: molecular function
Evidence codes: IEA electronic annotation; ISO sequence orthology

Enables the transfer of a solute or solutes from one side of a membrane to the other according to the reaction:phosphate(out) + Na+(out) = phosphate(in) + Na+(in). In high-affinity transport the transporter is able to bind the solute even if it is only present at very low concentrations.

Genes annotated directly (1):
- Slc20a1 (solute carrier family 20, member 1): enables, ISO; IEA

Identifier: GO:0005316
Synonyms: high affinity inorganic phosphate:sodium symporter activity; high-affinity inorganic phosphate:sodium symporter activity
Parent terms: is a sodium:phosphate symporter activity
